dengue hemorrhagic fever
Xenopus laevis, Alliance of Genome Resources disease annotations

A dengue disease that occurs when a person experiences a second infection with a heterologous Dengue virus (Orthoflavivirus denguei) serotype, which is transmitted by Aedes mosquito bite. The infection has symptom hemorrhagic lesions of the skin, has symptom thrombocytopenia, has symptom reduction in the fluid part of the blood, and has symptom high fever. Four distinct Dengue virus serotypes have been identified.

Identifier: DOID:12206
Synonyms: dengue haemorrhagic fever; DHF; hemorrhagic dengue; Philippine Hemorrhagic Fever; severe dengue; Singapore hemorrhagic fever
Parent terms: is a dengue disease
Evidence codes: IEA electronic annotation

Associated genes (5):
- tap2.L (transporter 2, ATP-binding cassette, sub-family B (MDR/TAP) L homeolog): implicated via orthology, IEA based on TAP2 (Hsa)
- slc6a4l.S (solute carrier family 6 (neurotransmitter transporter), member 4 like S homeolog): implicated via orthology, IEA based on SLC6A4 (Hsa)
- slc6a4l.L (solute carrier family 6 (neurotransmitter transporter), member 4 like L homeolog): implicated via orthology, IEA based on SLC6A4 (Hsa)
- slc6a4.L (solute carrier family 6 (neurotransmitter transporter), member 4 L homeolog): implicated via orthology, IEA based on SLC6A4 (Hsa)
- slc6a4.S (solute carrier family 6 (neurotransmitter transporter), member 4 S homeolog): implicated via orthology, IEA based on SLC6A4 (Hsa)
